# RP11-536C5.7

Organism: Homo sapiens
Source: miEAA, NPInter mature

microRNAs (1):
- hsa-miR-106a-3p
